Organism: Homo sapiens
Source: SynGO expert annotations, shown on human orthologs

Genes annotated directly (1):
- CALB1 (calbindin 1): (Intact tissue, Genetic transformation, Optical physiology) PMID 9037080

Synaptic term: calcium ion binding involved in regulation of postsynaptic cytosolic calcium levels
Identifier: GO:0099567
Parent terms: under regulation of postsynaptic cytosolic calcium levels
